regulation of lysosome organization
Danio rerio, Gene Ontology annotations

Any process that modulates the frequency, rate or extent of lysosome organization.

Identifier: GO:1905671
Synonyms: regulation of lysosome organisation
Parent terms: is a regulation of vacuole organization
Regulates: regulates lysosome organization
Aspect: biological process
Evidence codes: IMP mutant phenotype

Genes annotated directly (1):
- vma21 (vacuolar ATPase assembly factor VMA21): acts upstream of or within, IMP PMID:39994482
